# Marinesco-Sjogren syndrome ORPHA:559

Organism: Homo sapiens
Source: Enrichr library Orphanet Augmented 2021
Set type: genes associated with a disease
Resource: http://www.orphadata.org/

Genes (102):
ELOVL1, TMEM219, TOM1, TSPO, TXNDC11, TPRA1, SQSTM1, SLC61A1, RBCK1, SHARPIN, TCIRG1, TMEM179B, FBXW5, MRPL54, STX10, CCDC107, MVP, SNX17, PARP10, YIPF3, GNPTG, HS1BP3, TSSC4, TMEM115, NUDT18,
AGPAT2, SLC38A10, SURF1, COPE, ARSA, JOSD2, WDR83OS, RABAC1, BLVRB, CYB5R1, ATP6V0D1, NR1H2, POLD4, SYNGR2, GSTK1, ZFAND2B, TBC1D10A, MOB2, STX4, GPR108, TMUB2, RABGGTA, TMEM120A, SMPD1, LMAN2,
FIS1, STX5, VPS28, INPP5K, PSMB10, SCAMP2, DHRS4, MGAT1, DPP7, PEX16, NUDT22, GABARAP, RNPEPL1, SCO2, RNASEK, TAPBPL, TREX1, TEX264, TNIP1, SPSB3, ZNF524, AIP, CNPPD1, TRADD, ATP6V0E1,
NUCB1, MAP2K3, MAN2B2, NAGLU, TEN1, SQOR, LRP10, DNAJB12, NAPA, TCTA, TWF2, IFI35, SLC10A3, GBA1, B4GALT7, EDEM2, CHMP6, RER1, CYB561D2, SIL1, CIB1, WDR45, IL10RB, RNH1, DNASE2,
ETHE1, SLC8B1
